Paliperidone
Homo sapiens, Harmonizome dataset HMDB Metabolites of Enzymes

Link: http://www.hmdb.ca/metabolites/HMDB15396
Set type: metabolite
Association: protein-metabolite associations by manual literature curation
Measurement: association by literature curation

Genes (17):
- CYP3A5 (cytochrome P450 family 3 subfamily A member 5)
- CYP2D6 (cytochrome P450 family 2 subfamily D member 6 (gene/pseudogene))
- HRH1 (histamine receptor H1)
- ADRA2C (adrenoceptor alpha 2C)
- HTR2A (5-hydroxytryptamine receptor 2A)
- ADRA2A (adrenoceptor alpha 2A)
- DRD1 (dopamine receptor D1)
- DRD4 (dopamine receptor D4)
- HTR1A (5-hydroxytryptamine receptor 1A)
- ADRA1A (adrenoceptor alpha 1A)
- ADRA2B (adrenoceptor alpha 2B)
- HTR2C (5-hydroxytryptamine receptor 2C)
- DRD3 (dopamine receptor D3)
- DRD2 (dopamine receptor D2)
- CYP3A4 (cytochrome P450 family 3 subfamily A member 4)
- ADRA1B (adrenoceptor alpha 1B)
- HTR1D (5-hydroxytryptamine receptor 1D)
